Organism: Rattus norvegicus
Source: miEAA, miRWalk GO mature

microRNAs (1):
- rno-miR-1-3p

microRNA set: GO0070509 calcium ion import
